Relations of Homo sapiens RHPN1 in curated interaction databases, through Pathway Commons

RHPN1 interacts with CALCOCO2 (IntAct/BioGRID/HPRD) [PMID 16189514]; CEP70 (IntAct/BioGRID) [PMID 21516116, 32296183]; CNKSR1 (BIND/BioGRID/HPRD) [PMID 14749388]; CTNNAL1 (IntAct/BioGRID) [PMID 28514442, 33961781]; DTNB (IntAct/BioGRID) [PMID 28514442, 33961781]; EFEMP2 (IntAct/BioGRID/HPRD) [PMID 16189514]; GFAP (IntAct) [PMID 32814053]; GOLGA2 (IntAct/BioGRID) [PMID 28514442, 32296183, 33961781]; GORASP1 (IntAct/BioGRID) [PMID 28514442, 33961781]; GPRASP2 (IntAct/BioGRID) [PMID 32296183]; GRN (IntAct) [PMID 32814053]; HAP1 (IntAct/BioGRID) [PMID 32296183]; IFT52 (BioGRID) [PMID 33961781]; IFT74 (IntAct/BioGRID) [PMID 28514442, 33961781]; IFT81 (IntAct/BioGRID) [PMID 28514442, 33961781]; KIF2A (IntAct/BioGRID) [PMID 28514442, 33961781]; KLHL11 (IntAct/BioGRID) [PMID 28514442, 33961781]; KRT15 (IntAct/BioGRID/HPRD) [PMID 16189514]; KRT31 (IntAct/BioGRID) [PMID 32296183]; LMNA (IntAct) [PMID 32814053]; LZTS1 (IntAct/BioGRID) [PMID 32296183]; LZTS2 (IntAct/BioGRID) [PMID 28514442, 33961781]; MAPK9 (IntAct/BioGRID) [PMID 28514442, 33961781]; MCMBP (IntAct/BioGRID) [PMID 28514442, 33961781]; MELK (IntAct/BioGRID) [PMID 28514442, 33961781].
RHPN1 interacts with MINDY3 (BioGRID) [PMID 33961781]; MTMR4 (IntAct/BioGRID) [PMID 28514442, 33961781]; MTUS2 (IntAct/BioGRID) [PMID 25416956, 31515488]; NDUFB9 (IntAct/BioGRID) [PMID 28514442, 33961781]; NEFL (IntAct) [PMID 32814053]; PEX1 (IntAct) [PMID 32814053]; PODXL (IntAct/BioGRID) [PMID 28514442, 33961781]; PODXL2 (IntAct/BioGRID) [PMID 28514442, 33961781]; PPP4R3A (IntAct/BioGRID) [PMID 28514442, 33961781]; PREP (IntAct/BioGRID) [PMID 28514442, 33961781]; PRKCB (IntAct/BioGRID) [PMID 31980649]; PTPN14 (IntAct/BioGRID) [PMID 28514442, 33961781]; PTPN21 (IntAct/BioGRID) [PMID 28514442, 33961781]; RHOA (IntAct/BioGRID/HPRD) [PMID 12221077, 14749388, 34591642]; ROPN1 (HPRD) [PMID 10591629]; ROPN1B (HPRD) [PMID 10591629]; SNTB2 (IntAct/BioGRID) [PMID 28514442, 33961781]; SPAG5 (IntAct/BioGRID) [PMID 28514442, 33961781]; SPRED1 (IntAct) [PMID 32814053]; TOP3B (BioGRID) [PMID 35748872]; TRIM27 (IntAct/BioGRID) [PMID 25416956]; TRIM37 (IntAct/BioGRID/HPRD) [PMID 16189514]; TRIM55 (IntAct/BioGRID) [PMID 31391242]; TRIM63 (IntAct/BioGRID) [PMID 31391242]; TTC19 (IntAct/BioGRID) [PMID 28514442, 33961781].
RHPN1 interacts with USP15 (IntAct/BioGRID) [PMID 28514442, 33961781]; USP47 (IntAct/BioGRID) [PMID 28514442, 33961781]; UTRN (IntAct/BioGRID) [PMID 28514442, 33961781]; WDR47 (IntAct/BioGRID) [PMID 28514442]; WFS1 (IntAct) [PMID 32814053]; WWC1 (IntAct/BioGRID) [PMID 28514442, 33961781]; WWC2 (IntAct/BioGRID) [PMID 28514442, 33961781]; ZBTB10 (IntAct/BioGRID) [PMID 28514442, 33961781].